Organism: Homo sapiens
Source: ChEA3 tissue library, retina
Content: genes co-expressed with the factor in samples of this tissue

Co-expressed genes (300):
BLTP1, SETD2, CEP350, UBR3, HMBOX1, CSPP1, BIRC6, POU2F1, BOD1L1, CLASP1, HEATR5B, BRAF, PPP1R9A, ERCC6L2, PCM1, ATAD2B, ACVR2A, BDP1, PHF3, WDFY3, DOP1A, KIF1B, SBF2, NPAT, FGD4,
PPFIA2, ARID2, ARHGEF12, ARFGEF1, ANKRD26, AHI1, MAGI3, XRN1, BRD10, SCAF8, ZYG11B, GIGYF2, PIKFYVE, MAP3K4, RC3H1, CRB1, PLEKHM3, ANKRD17, PTPN4, SYNE2, ZNF638, ZBTB20, STRBP, ZNF644, CDK13,
TRIM2, FAM135A, PHC3, SP4, MARCHF1, ZBTB44, NBEA, ALMS1, AKAP9, MYCBP2, CWF19L2, DMXL1, DPY19L2P2, NCOA2, NEK4, KMT2C, HYCC2, RALGAPA1P1, ZNF292, SLC8A1, CNOT6L, ATM, ZNF510, FRYL, KIF27,
DENND4C, ST18, SCAF11, ANGPTL1, ZGRF1, GON4L, CENPC, RBSN, INO80D, ARID4B, WDR17, SENP6, RP11-213G2.3, RP11-274B21.1, MEGF10, ZBTB11, KAT6A, TOGARAM1, CLASP2, MYO9A, DDX6, RSBN1L, ELF2, USP37, CADPS,
RLF, CCDC66, STXBP5L, ZNF252P, PGGT1B, SUGT1, MAP3K13, NRXN1, ANKS1B, GRIA4, CASP8AP2, ZBTB37, RASAL2, CEP295, REPS1, HERC1, B3GALT2, ZNF484, SSX2IP, PTAR1, ZBTB43, HACE1, ARMC8, DENND5B, ANKRD36,
FRG1HP, PPM1A, HFM1, QTMAN, EPHA3, CHD9, NIN, AKT3, MED13L, FRY, EPB41, RALGAPA1, UBR2, RIC8B, AGO4, ZDHHC21, PCF11, ICA1L, AFTPH, ZC3H6, EYS, KCNB2, RSBN1, SYNE1, MDGA2,
MPP7, UBN2, GOLGB1, TET2, RANBP2, NCOA1, BTBD8, NIPBL, LYST, ZNF451, RAB3GAP2, NRXN3, PARG, YAF2, RSF1, PREX2, NAA35, USP34, EML5, TMEM161B, MLH3, JMJD1C, TBL1XR1, RP11-1277A3.2, HECTD4,
FBXL4, PIK3CA, EML6, LRGUK, ZNF678, TRMT9B, AVL9, ZNF518A, ZNF462, KDM5A, TTC21B, ZNF354C, KAT6B, USP47, AMER3, KCNA3, SEC22A, RNF180, ZNF33A, PPP6R3, TUT4, UNC13B, VPS13D, PUM1, CARF,
IGSF11, SDHAP1, FAM184A, P2RY1, KDR, RIMBP3C, VIPR2, ADGRV1, MAGI2, ANK3, MTMR9, PPM1L, ZXDC, CNTN4, SPON1, TRAK1, SENP5, DYNC2H1, PTPN13, TTLL7, KRIT1, NHLRC2, KDM5B, DACT2, GPHN,
PROX1, PCLO, ECEL1, NUDT3, ESRRG, SLC35F1, AKAP11, ZNF250, ZNF654, INPP4A, ATR, MPHOSPH9, ZNF141, VCPIP1, EPB41L5, MON2, ARHGAP5, MAP2, N4BP2, PIK3R4, TET1, TACR1, GAD2, HTT, R3HCC1L,
PLCG2, CCDC191, CLOCK, FGF14, ATG2B, MGA, DST, LRRC4C, ZFYVE9, LRTM2, PDIK1L, CDH23, MPDZ, PRKD3, C3orf70, ANKRD36C, SLC1A7, AGAP1, ZNF514, SHPRH, ZBTB34, TXNDC16, RAPGEF2, COP1, SLAIN1,
TMEM244, VPS36, ZNF660, TRIM23, CADM2, DLG2, PEX1, VEZT, FAM185A, HIPK1, ARNT, KHDRBS2, TBCEL, CHD7, GRK4, PCDH9, SPATA6, RGS22, MTMR7, SLC1A2, DPY19L1P1, TOP2B, GRM8, FBXO3, HECW2

Transcription factor: ASH1L (ASH1 like histone lysine methyltransferase)
